Junb (jun B proto-oncogene, AP-1 transcription factor subunit) (part 4 of 4)
Mus musculus, UniBind robust binding sites

Method: ChIP-seq peaks with a well-placed motif match, within 1000 bases of a transcription start site; from most of the collection's experiments

Genes with a site, most supported first, continued:
Snx6 Mettl28 Srp54a Brms1l Slc25a21 Trappc6b Mia2 Gm24233 Fbxo33 Prpf39 Fancm Gm47870 Lrr1 5830428M24Rik Vcpkmt Pygl F730035M05Rik Gm48747 Trim9 ENSMUSG00000112945 Frmd6 ENSMUSG00000113900 Timm9 2700049A03Rik ENSMUSG00000114028
Mnat1 Gm47690 Plekhg3 Mir5135 Gphn Gm48226 Rdh11 9430078K24Rik Dcaf5 Gm30025 Erh Slc39a9 Gm28370 S2bpcox16 Synj2bp Gm17191 ENSMUSG00000091947 Gm48242 ENSMUSG00000102029 Zfyve1 Acot2 Acot6 Gm48709 Dlst Tmed10
Gm47819 Batf ENSMUSG00000075973 ENSMUSG00000106297 Gm805 4732487G21Rik Irf2bpl Cipc ENSMUSG00000113747 Tshr Cep128 Gm47998 Spata7 Gm47370 Zc3h14 ENSMUSG00000113102 Gm47116 Gm47177 ENSMUSG00000114190 Efcab11 Tdp1 Atxn3 ENSMUSG00000095174 ENSMUSG00000098628 Asb2
Otub2 Serpina3a Serpina3g Gm24334 Gm47648 Gm47672 Bdkrb1 ENSMUSG00000079359 ENSMUSG00000113478 B830012L14Rik Zfp839 Gm48630 Tnfaip2 Ckb Gm15996 Klc1 Mir203 Akt1 Clba1 Brf1 Pacs2 Ighv14-3 Ighv9-4 ENSMUSG00000102301 ENSMUSG00000102888
Ighv1-12 ENSMUSG00000102313 ENSMUSG00000102332 ENSMUSG00000104593 Ighv1-84 Zfp386 Gdi2 Akr1c14 Klf6 Gm47514 Gm48374 Larp4b Zmynd11 Heatr1 Gm48527 Lyst Gm47884 B230303A05Rik ENSMUSG00000113290 Vps41 Zscan12 Zscan26 ENSMUSG00000082396 H2ac14-ps ENSMUSG00000105238
H2bc14 H1f5 H2bc22 H2ac22 Zfp184 Gm11280 H2bc11 H2ac11 ENSMUSG00000105433 C230035I16Rik H2ac10 H3c8 ENSMUSG00000105109 H4c6 H3c4 ENSMUSG00000105924 H2bc6 ENSMUSG00000080741 H2ac4 H3c2 ENSMUSG00000106203 Gm23340 D130043K22Rik Mboat1 ENSMUSG00000056257
Gm22330 Gm48073 Wrnip1 D930007J09Rik Gm6093 Gm47916 Tubb2b Prpf4b ENSMUSG00000113170 Eci2 Ly86 Gm47730 Gm29458 Gm47732 ENSMUSG00000114525 ENSMUSG00000114662 Nedd9 Gm48570 Mcur1 Rnf182 ENSMUSG00000113458 ENSMUSG00000113492 Gm34276 ENSMUSG00000113553 ENSMUSG00000089131
Rnf144b A930002C04Rik ENSMUSG00000114843 Ptpdc1 Card19 Tes3-ps LOC139441153 Spin1 Gm22806 Sema4d ENSMUSG00000113737 Nfil3 Gm48550 4833439L19Rik Uimc1 Nsd1 Cxcl14 4930486L24Rik Gm47588 Ercc6l2 Gm47424 Habp4 Prxl2c Cdk20 ENSMUSG00000113696
ENSMUSG00000110393 Zfp759 Zfp729b ENSMUSG00000044081 Krabd5 4930525G20Rik ENSMUSG00000113909 Lpcat1 Slc12a7 Exoc3 ENSMUSG00000090004 Zfp825 Gm49763 Gm47469 ENSMUSG00000086743 Gm8288 Arsk Skic3 Arb2a ENSMUSG00000089827 Tmem167 Xrcc4 Atg10 A630019I02Rik Jmy
Gm15907 Zbed3 Sv2c ENSMUSG00000100475 Polk Cert1 Gm48133 Gm48579 Hexb Gm48881 Gm41030 2310005E17Rik ENSMUSG00000092116 Fcho2 Gm18134 ENSMUSG00000062461 Mccc2 Smn1 Marveld2 Rad17 ENSMUSG00000078941 Gm47533 Nln Ppwd1 Cenpk
Rgs7bp ENSMUSG00000042590 ENSMUSG00000093334 Elovl7 Gapt Map3k1 ENSMUSG00000085204 ENSMUSG00000114361 Il6st Slc38a9 Mcidas Mir449c Cdc20b Gm17509 Nnt ENSMUSG00000116207 Nim1k ENSMUSG00000114369 Tcstv4 Abhd6 Fam107a Gm47797 Ube2e2 Gm21738 Nudt13
ENSMUSG00000114937 Dnajc9 ENSMUSG00000099966 Vcl Vdac2 Rps24 Gm47907 Tasor Lrtm1 Gm48004 Rft1 ENSMUSG00000077797 Gm24916 Uqcc5 Tnnc1 Capn7 Eaf1 Mettl6 Gm49030 Tspan14 Gm49101 Ptger2 Styx Gmfb Cgrrf1
ENSMUSG00000061510 Gm48949 Mapk1ip1l ENSMUSG00000114977 4930538L07Rik Gm49156 Tep1 Gm26782 Osgep Apex1 Rnase10 Ang2 Arhgef40 Gm16617 Hnrnpc Chd8 Gm43766 Or4e2 Trav10 Trav14-1 Trav3-4 Traj38 Traj37 Traj24 Traj23
Traj17 Traj16 Traj13 Traj12 Traj11 Traj9 Traj8 Traj7 Traj1 Dad1 Abhd4 Slc7a7 ENSMUSG00000040840 Gm17772 Cmtm5 Ngdn Zfhx2 Gm23596 Gm49299 Ripk3 Cpap Sap18 Mir3077 ENSMUSG00000101797 Ebpl
ENSMUSG00000097997 ENSMUSG00000098626 Gm5802 ENSMUSG00000114571 Defb42 Ctsb Gm47074 Mtmr9 Pinx1 Elp3 Nuggc Pbk Chrna2 Trim35 Stmn4 Kctd9 Cdca2 R3hcc1 9930012K11Rik Gm49417 Ppp3cc Slc39a14 Reep4 Fhip2b Rb1
Itm2b Rubcnl Kctd4 Serp2 Gm48959 Kbtbd6 9630013A20Rik Gm49062 Gm9275 Gm24770 Gm41230 Gm17066 Gm48937 Ndfip2 4930449E01Rik 9330188P03Rik Mir6390 Spry2 Gm31072 1700100I10Rik Gm49033 Gm20167 ENSMUSG00000115408 Gm9395 Ubac2
Gpr183 Tm9sf2 ENSMUSG00000085615 Tmtc4 Gm38282 Gm49207 Wdr70 Lmbrd2 Skp2 Prlr Dnajc21 Rai14 4930556M19Rik ENSMUSG00000107344 ENSMUSG00000095678 Gm49214 Marchf6 Cct5 Atpsckmt Snord123 Mtdh ENSMUSG00000115685 Gm22208 Gm49195 Osr2
Polr2k Rnf19a Gm26766 Ubr5 Gm45924 Cthrc1 Slc25a32 Dcaf13 Gm16291 Gm49439 Gm18092 Gm2267 Sntb1 Has2os Fam91a1 Gm7691 Gm25628 Tmem71 St3gal1 Dennd3 Ly6e ENSMUSG00000099034 Top1mt Tigd5 Zfp707
ENSMUSG00000116120 Puf60 Smpd5 Gpaa1 Sharpin Maf1 Vps28 Kifc2 Zftraf1 Lrrc14 Recql4 Lrrc24 Zfp251 Foxred2 Cacng2 ENSMUSG00000092375 Ift27 Gm49694 Csf2rb2 Sh3bp1 Gm49510 Lgals1 Mir6956 H1f0 Gm49544
Pick1 Gm49486 Csnk1e Gtpbp1 Dnal4 Grap2 Tob2 Gm49476 Mir33 Serhl Cyb5r3 Gm49463 Arfgap3 ENSMUSG00000075511 Gm46495 Ttll12 Parvb Atxn10 Celsr1 ENSMUSG00000089680 Brd1 Plxnb2 Ncaph2 Lmf2 ENSMUSG00000078847
Zcrb1 Pphln1 ENSMUSG00000116237 Tmem117 Arid2 ENSMUSG00000093529 Scaf11 Gm22045 Gm38144 ENSMUSG00000095638 Asb8 ENSMUSG00000091050 Smarcd1 Gm17349 ENSMUSG00000115938 ENSMUSG00000100084 Dip2b Dazap2 ENSMUSG00000097093 Espl1 Gm49479 Myg1 Tarbp2 ENSMUSG00000052414 Mir688
Zfp385a Naa60 Nlrc3 Crebbp Pam16 Carhsp1 Gm11172 Rmi2 Snn ENSMUSG00000085732 Gm9961 Bfar Pphln1-ps1 Ntan1 ENSMUSG00000099314 Gm49517 Snai2 Pkp2 Mapk1 Gm6440 Ccdc116 Ydjc Tmem191 Lztr1 Gm49684
ENSMUSG00000116936 Scarf2 Ess2 Dgcr6 Mir6366 Zdhhc8 Hira Mrpl40 Abcc5 Eif2b5 Gm5809 Gm15651 Dnajb11 Tbccd1 Eif4a2 C730014E05Rik ENSMUSG00000088862 Gm22672 A230028O05Rik Trp63 Opa1 Gm26834 Lrrc15 Gm25375 Gm49546
Apod ENSMUSG00000116793 Ncbp2 Ncbp2as2 Senp5 Pak2 Tfrc ENSMUSG00000116840 Gm49706 1600019K03Rik Parp9 Kpna1 ENSMUSG00000086324 Gm10092 Gm6815 Stfa3 Gm8425 Rabl3 Gtf2e1 Pla1a Spice1 Rmp64 Nxpe3 Trmt10c Tomm70a
Tbc1d23 Cmss1 Col8a1 Gm49576 ENSMUSG00000104456 Or5k1b Or5k8 Riox2 Zfp654 Gm9584 Gm49629 Chmp2b Gm45029 Gm37063 Gm37311 Gm49555 App Gm6278 Gm32624 Ltn1 Cct8 B130034C11Rik ENSMUSG00000055972 ENSMUSG00000116536 Scaf4
Gm7860 Son Gart ENSMUSG00000116834 1700029J03Rik Gm49961 Morc3 ENSMUSG00000098733 Get1 ENSMUSG00000116929 ENSMUSG00000088269 Prdm15 C2cd2 B230307C23Rik ENSMUSG00000097874 Tfb1m 1700102H20Rik Gm41517 Arid1b Zdhhc14 ENSMUSG00000076038 Tagap1 Gpr31a Unc93a2 Gm6553
Cep43 Gm16168 Airn Acat2 Wtap Gm24867 Prdm9 BC002059 Gm5165 Ppp2r1a Zfp51 Gm49691 Zfp820 Zfp946 Zfp40 Zfp213 Hcfc1r1 Thoc6 Pkmyt1 Flywch1 Gm16275 Srrm2 Prss41 Pgp Pkd1
Snora64 Telo2 Clcn7 Ube2i Antkmt Mir3082 Rab40c Pigq Rab11fip3 Gm50013 ENSMUSG00000118107 Gm50274 Bak1 Smim29 ENSMUSG00000116884 ENSMUSG00000117263 ENSMUSG00000117171 Def6 Gm49874 Kctd20 ENSMUSG00000117080 Gm16195 Srsf3 Gm16196 ENSMUSG00000117050
Fgd2 Gm50017 Dnah8 Ubash3a Sik1 Hsf2bp Rrp1b Pglyrp2 Cyp4f16 Cyp4f41-ps Zfp472 Zfp563 Cd320 Ring1 Mir219a-1 Gm26940 Mir219c H2-DMb2 H2-DMb1 Btnl1 Rnf5 Ppt2 Gm20460 Fkbpl Dxo
Whr1 Cfb Zbtb12 Lsm2 Ly6g6e Csnk2b Gpank1 Bag6 Aif1 H2-Q6 H2-Q7 Nrm H2-T10 ENSMUSG00000092277 Gm29402 ENSMUSG00000084750 Gm25973 Trim15 Rnf39 H2-M6-ps ENSMUSG00000106106 1700071M16Rik Slc25a27 Cyp39a1 Rcan2
Cdc5l B230354K17Rik 4930542M03Rik Mrps18a Rsph9 Polh Xpo5 Dlk2 Srf Rpl7l1 Taf8 ENSMUSG00000117009 Plcl2 Gm20098 Adgre4 ENSMUSG00000093740 Zfp119a Plin4 Mydgf Safb2 Safb Dus3l Tnfsf9 Gm11110 Gpr108
Fbxl17 Pja2 Vapa Ankrd12 Ddx11 ENSMUSG00000097154 Lpin2 Gm18738 Ndc80 Gm22858 Snord53 Lclat1 Gm18068 Ltbp1 Gm49869 ENSMUSG00000117394 Gm22215 Gm23125 Sos1 ENSMUSG00000117375 C230072F16Rik Slc8a1 Eml4 Cox7a2l Prkce
ENSMUSG00000095035 Foxn2 Gm49992 Gm6225 Cul2 ENSMUSG00000073647 Gm26682 Epc1 Mir1893 Gm28529 Rab18 Mpp7 Ccny Gm50080 Snrpd1 Npc1 Gm49970 Impact Rnf125 Garem1 ENSMUSG00000086287 Zscan30 Rprd1a Gm25396 Slc25a46
Iws1 Proc Gm5969 ENSMUSG00000097413 Camk4 ENSMUSG00000097710 Gm10548 Snhg4 ENSMUSG00000100320 Ankhd1 Ndufa2 Ik Pcdhgc3 Dele1 1700086O06Rik Gm15334 Nr3c1 Kctd16 ENSMUSG00000117674 Tcerg1 Gm54728 Ythdc2 Gm4840 Ap3s1 Atg12
Dtwd2 Gm16283 Gm8594 Gm26959 Ctxn3 Slc12a2 Iigp1c Mir5107 Tcof1 Pcyox1l Gm26972 Gm50352 ENSMUSG00000114210 Gm24679 Gm50158 Chmp1b Gm50169 Mppe1 Gm30641 ENSMUSG00000088659 Gm50126 Elac1 Cxxc1 Cfap53 Smad7
Gm18978 ENSMUSG00000118373 Naa12 Txnl4a Gm47273 Gm10524 ENSMUSG00000118012 Gm50416 Timm21 Gm45871 Mrpl21 Ighmbp2 Cpt1a Tesmin Gm48683 Gm50375 Unc93b1 ENSMUSG00000024869 Nudt8 4833408A19Rik Tbc1d10c Ppp1ca Gm50251 Gm50230 2010003K11Rik
Pcx Actn3 Zdhhc24 Brms1 Fibp Mus81 ENSMUSG00000117966 Fam89b Pola2 ENSMUSG00000094281 Tm7sf2 Sac3d1 Batf2 Nrxn2 Ccdc88b Esrra Plcb3 Otub1 Atl3 Wdr74 Nxf1 Tmem179b Lrrn4cl Ints5 Eml3
Rom1 Fads3 Tmem258 Cd6 Gm28935 Gm5692 Glyat ENSMUSG00000117711 Gm50276 ENSMUSG00000118273 Rfx3 Cdc37l1 Ak3 ENSMUSG00000100075 Insl6 Ermp1 Brd10 Gm50373 Il33 Trpd52l3 ENSMUSG00000118374 Cstf2t Asah2 Mir3970 Acta2
Gm50239 Ifit2 Ifit1bl1 Gm32081 Gm9042 ENSMUSG00000114235 ENSMUSG00000087579 Gm16541 Scd1 Slf2 Sema4g ENSMUSG00000100417 Npm3 Gm15491 Ldb1 Pprc1 Cuedc2 Slc68a1 Gm24610 Trim8 Borcs7 Cnnm2 Pcgf6 Taf5 Calhm2
Gm50339 Gsto2 Gm16298 Gm16299 Gpam ENSMUSG00000118099 Gucy2g Tcf7l2 Habp2 Gm32441 ENSMUSG00000117871 Mir3086 Eif3a Sfxn4 Prdx3 Meig1 Gm13183 Sephs1 Phyh Camk1d Gm28641 Gm13256 Gata3 Gata3un Taf3
Itih2 Itih5 Gm36932 Gm37766 Rbm17 Rsu1 Gm13270 Cubn St8sia6 Gm38273 A930004D18Rik Skida1 Gm13343 Otud1 Etl4 Arhgap21 ENSMUSG00000083863 Hnmt Gm13459 Arrdc1 Nrarp Tubb4b Ndor1 Tmem203 Dpp7
Entpd2 Traf2 Edf1 Nacc2 Gpsm1 Inpp5e Gm23969 Gm25541 Gm13421 Tsc1 Ttf1 ENSMUSG00000089597 Mir6997 Set Endog Ntmt1 Ass1 Exosc2 ENSMUSG00000090157 Bbln Dpm2 Cdk9 Mir2861 Mir3960 6330409D20Rik
Tor2a Niban2 Gm13523 ENSMUSG00000085087 Zbtb34 ENSMUSG00000086904 Pbx3 B3galt9 ENSMUSG00000085599 Hc Stom Mrrf Rbm18 ENSMUSG00000081496 Rc3h2 Zbtb6 Rabgap1 Zbtb26 Dennd1a Gm13584 Arpc5l Gm16523 Mir5129 Epc2 Lypd6
Rbm43 Rif1 Cacnb4 Gm13535 Acvr1 Upp2 Tanc1 ENSMUSG00000086603 Baz2b Dpp4 Scn3a Scn2a Gm38236 Mettl5 ENSMUSG00000085735 Tlk1 Slc25a12 ENSMUSG00000085439 ENSMUSG00000088302 Ola1 Gpr155 ENSMUSG00000087176 Gm13708 Mtx2 Nfe2l2
E030042O20Rik Agps Gm13943 Gm14463 Itprid2 Zswim2 Tfpi Selenoh Slc43a3 Or4c123 Or4x6 Mtch2 Ptpmt1 Arhgap1 Zfp408 Ambra1 Mdk 4631405J19Rik ENSMUSG00000085417 Cat Caprin1 Lmo2 Fbxo3 4931422A03Rik Platr14
Prrg4 Elp4 Immp1l Gm13914 Or4k48 ENSMUSG00000077705 Aqr Gm13973 ENSMUSG00000099470 Gm28183 4930412B13Rik Gm36979 Gpr176 Eif2ak4 Ivd Spint1 Mga Capn3 Stard9 Ubr1 Tubgcp4 Zscan29 Map1a Sord Slc28a2b
Trpm7 Dusp2 Mtln Zc3h6 Stk35 Snrpb Snord110 Gm24451 Gm23187 Ptpra Lzts3 Ddrgk1 Cdc25b Rnf24 Gm14282 Shld1 Mcm8 Trmt6 Crls1 Gm14104 ENSMUSG00000085709 Gm26227 Ankef1 Gm14062 Kif16b
Otor Snx5 Mgme1 Zfp133-ps ENSMUSG00000083014 Kiz Gm14116 Gins1 Nsfl1c Defb26 Id1 Bcl2l1 Ttll9 Gm14215 Trp53inp2 Edem2 Spag4 Cpne1 Rbm12 Gm28036 Cnbd2 Scand1 Norad Ndrg3 Rpn2
Mroh8 Arhgap40 Plcg1 Srsf6 Sgk2 Gm14302 Gm20458 Dnttip1 Snx21 Cd40 Elmo2 ENSMUSG00000085618 ENSMUSG00000088926 Prex1 Trp53rkb Arfgef2 Rnf114 ENSMUSG00000085914 Gm20431 Peds1 Cebpb Pard6b Gm14237 ENSMUSG00000085949 Rae1
Rbm38 Gm20490 Zbp1 Cimip1 Ankrd60 Rab22a Gnas Gid8 Slc17a9 Ythdf1 Fndc11 Zbtb46 Abhd16b Zfp512b Pex2 Zc2hc1a Gm23592 Gm16685 Gm37647 4930539M17Rik Pag1 Sirpb1b ENSMUSG00000102699 Gm42944 Pde7a
Dnajc5b Hps3 Cpb1 Gm29137 Gm43674 Ect2 1700125G22Rik Mannr Mynn Gpr160 ENSMUSG00000083388 Il2 Cetn4 Gm43439 Fgf2 Afg2a Nudt6 Gm5148 Gm20755 Gm2011 Larp1b Gm37854 ENSMUSG00000103012 Elf2 Rab33b
Gm38160 Cog6 Gm5641 Spart Tm4sf1 Gpr87 Gpr149 Gm34240 Gfm1 Lxn ENSMUSG00000103718 Gm18717 ENSMUSG00000102677 Gm35584 Rpl32-ps1 Gm37685 Gm42476 Asic5 Gucy1a1 Tlr2 ENSMUSG00000106508 Snord73a Snord73b Cd5l Fcrl5
Arhgef11 ENSMUSG00000093230 Prcc Hdgf Gpatch4 Mir7011 Gm17146 Rusc1 Clk2 Entrep3 ENSMUSG00000086718 Dpm3 Pygo2 Pmvk Ilf2 Chtop S100a5 S100a8 Pglyrp3 Sprr2k Sprr1a Ivl Gm5773 Them4 ENSMUSG00000105708
Pogz Vps72 Gabpb2 Gm16740 Setdb1 Hmgb1-ps5 Anp32e Sf3b4 ENSMUSG00000097204 ENSMUSG00000105610 Gm21960 ENSMUSG00000064796 Terc ENSMUSG00000087610 Ankrd34a Itga10 Pias3 Nudt17 Rnf115 Polr3c Gm42819 Gdap2 Wdr3 ENSMUSG00000106227 Igsf3
Atp1a1 Gm43242 Gm42679 Gm33866 Syt6 ENSMUSG00000085754 Dclre1b Ap4b1 Gm43064 Gm43065 Rsbn1 Gm42699 Magi3 ENSMUSG00000084653 Ddx20 Gm43329 ENSMUSG00000074344 Atp5pb Gm42890 Gm35507 AI504432 ENSMUSG00000050179 ENSMUSG00000098108 Gstm5 4933431E20Rik
Gstm2 Gm43746 Gnat2 Gnai3 Atxn7l2 Clcc1 Rnpc3 Lrrc39 Snx7 Alg14 ENSMUSG00000106455 Gm43607 Pde5a Mettl14 Gm22713 Gm17225 ENSMUSG00000105233 Gm43005 Gm43765 Ank2 Tifa 9830132P13Rik Egf Casp6 Ostc
Rpl34 Gm42997 ENSMUSG00000104579 Npnt Tet2 Gm42567 Gm30484 Slc9b2 Cisd2 Gm42807 Gm42822 ENSMUSG00000088932 Adh7 Tspan5 Pkn2 9530052C20Rik Gm43646 ENSMUSG00000105671 Gm43612 ENSMUSG00000106361 Odf2l Gm25627 Spata1 Gm16325 4930503B20Rik
ENSMUSG00000106515 Ifi44 Gm43617 Gm25056 Acadm Gm38139 Gm42886 Depdc1a Lyn ENSMUSG00000083186 Penk ENSMUSG00000085996 Ubxn2b Rab2a ENSMUSG00000086233 Asph Gm12920 Cfap418 ENSMUSG00000106355 Cdh17 Gm11823 Otud6b Gm11857 Bach2os Slc35a1
Ifnk C9orf72 ENSMUSG00000084828 ENSMUSG00000094959 ENSMUSG00000095871 Mir5123 Aqp3 Ubap2 Gm26049 Kif24 Nudt2 Rpp25l Dctn3 Sigmar1 Pigo Sit1 Or13c7b Reck Gm829 Hemgn Tbc1d2 Baat Smc2 Smc2os Nipsnap3b
Abca1 Mexis Tmem245 Pakap Susd1 Hdhd3 Col27a1 Whrn Megf9 Ttc39b ENSMUSG00000086413 Rraga Dennd4c Mllt3 Gm12631 Ifnb1 Gm13273 Gm13282 Ifne I0C0044D17Rik Usp1 Pgm1 Sgip1 Mier1 Dnai4
ENSMUSG00000082768 Gm37253 Pars2 Cyb5rl Ndc1 Lrp8os3 Cpt2 Zfyve9 Osbpl9 Mknk1 Gpbp1l1 Nasp Akr1a1 Urod Hectd3 Eri3 9530034E10Rik Hyi Elovl1 Foxj3 Frg2f1 Exo5 Zmpste24 Hpcal4 Ndufs5
Rragc Gm12905 Snip1 Csf3r Oscp1 Ago1 5730409E04Rik Sfpq Smim12 Gjb4 Gm12967 ENSMUSG00000099322 Zcchc17 Snrnp40 Pum1 Sdc3 ENSMUSG00000083757 Gmeb1 Trnau1ap Phactr4 Xkr8 ENSMUSG00000081647 Wdtc1 Sfn Pigv
Gm25270 Dhdds Cd52 Ubxn11 Pdik1l Paqr7 Ldlrap1 Tmem50a Gm12982 ENSMUSG00000085002 ENSMUSG00000081136 Rcan3 Grhl3 Srsf10 Cnr2 E2f2 Tcea3 1700037C06Rik Gm13001 ENSMUSG00000080806 Gm13010 ENSMUSG00000085823 Pla2g5 Micos10 Szrd1
Fbxo42 Zbtb17 ENSMUSG00000048406 ENSMUSG00000081838 Vps13d Zfp933 Disp3 Exosc10 Cenps Lzic Nmnat1 Rnf207 Nphp4 A430005L14Rik Pank4 Slc35e2 Atad3a Atad3aos Dvl1 Tnfrsf4 Isg15 Samd11 ENSMUSG00000111895 Cdk6 ENSMUSG00000104891
Krit1 Ankib1 Akap9 Gm22897 ENSMUSG00000106272 Cdk14 Gtpbp10 Sri Gm15730 Dbf4 Slc25a40 Rundc3b Abcb1a Gm42686 ENSMUSG00000085352 Cdhr17 Gm29254 Phtf2 Tmem60 Fam185a Ccdc146 Lrrc17 Pmpcb Kmt2e Tomm7
Gm18038 Klhl7 Slc4a2 Fastk Abcf2 Gm19088 Insig1 Gm26608 A230098N10Rik Hadha Hadhb Slc35f6 Mir5625 Slc30a3 Dnajc5g ENSMUSG00000101678 Gtf3c2 Nrbp1 Gm43659 Mir3473e Gm43810 Gm43811 Gm43312 Yes1 Maea
Mir3097 Lrpap1 Ablim2 D5Ertd579e Stx18 Tmem128 Rab28 Gm42711 Gm43181 Gm42555 Pi4k2b ENSMUSG00000077696 ENSMUSG00000106808 Rbpj Gm42478 Gm3716 Wdr19 Gm24399 N4bp2 ENSMUSG00000106978 ENSMUSG00000084544 Gm43795 ENSMUSG00000106706 ENSMUSG00000106837 ENSMUSG00000107272
1700019F05Rik Gm43415 Scfd2 Gm42575 ENSMUSG00000107061 Ppat Paics Gm34648 ENSMUSG00000107232 Cenpc1 Gm43057 Rufy3 Pf4 Ereg Gm19610 Scarb2 Gm43145 Prkg2 Hnrnpdl Sec31a Hsd17b13 Hsd17b11 Gm43333 Sparcl1 Gm26872
ENSMUSG00000099061 Gm29464 Zfp644 Gm28039 Rpl5 Rps19-ps8 Pigg Gm43081 ENSMUSG00000072769 Tmem175 Gak ENSMUSG00000072762 Zfp932 ENSMUSG00000097863 Zfp605 Pole Pxmp2 Fbrsl1 Gm42596 A630023P12Rik Pus1 Pitpnb ENSMUSG00000099219 Gm27680 Gm42489
Tpst2 Tfip11 Gm43759 Ficd Alkbh2 Cabp1 Dynll1 ENSMUSG00000086368 Gm13832 ENSMUSG00000094377 ENSMUSG00000096243 ENSMUSG00000086849 Rab35 1110006O24Rik Cit Prkab1 ENSMUSG00000086047 Med13l Gm43785 Slc8b1 Drc10 Tpcn1 Ddx54 Rita1 Oas1a
Ptpn11 Gm42917 Erp29 Gm15547 Pptc7 Anapc7 Mir8115 Orai1 ENSMUSG00000106555 Gm43412 Tmem120b Psmd9 Il31 Diablo Zcchc8 Ccdc62 Kmt5a Snrnp35 Tmed2 Gm42838 Ncor2 Slc15a4 Gm43474 Septin14 Tpst1
Tmem248 Gm6598 Gm43186 Gtf2ird2 Gm43481 Gtf2i Rfc2 Eif4h Cldn4 Gm43372 Tbl2 Baz1b Pom121 Hip1 Rhbdd2 Por Dtx2 Rasa4 Cldn15 Vgf Mospd3 ENSMUSG00000105408 Gm36266 Sp110-ps2 Nyap1
Zfp113 Mblac1 Nxpe5 Lamtor4 Trappc14 6330418K02Rik Sun1 Get4 Ints1 Mrm2 Nudt1 Eif3b Gm43703 Iqce Brat1 ENSMUSG00000097559 Fscn1 Zdhhc4 ENSMUSG00000089889 Gm43397 Fam220a Smim10l3 Usp42 Aimp2 ENSMUSG00000079109
Tecpr1 Gm43267 Usp12 ENSMUSG00000104845 Mir7k Gm43460 Gm43461 Gm42791 5930430L01Rik Gm15408 Gm42788 Medag Gm43452 Fry Brca2 ENSMUSG00000106692 Pon3 Asb4 1700019G24Rik Col28a1 Coxfa4 Thsd7a Tmem106b Cped1 Snd1
Rbm28 Impdh1 Tmem209 Ssmem1 Podxl Plxna4os1 ENSMUSG00000106873 Cald1 Nup205 Fam180a Gm7452 Luc7l2 Klrg2 Mkrn1 Gm10244 Mgam Gm2663 Trbv5 Trbv12-2 Trbv13-3 Trbv23 Trbv24 ENSMUSG00000076490 Or9a2 Sval2
2010310C07Rik Or10ac1 Cul1 ENSMUSG00000052241 Rny3 Pdia4 Gm16630 Zfp467 ENSMUSG00000108117 Gimap4 Gimap7 Gimap1 ENSMUSG00000044867 Gm26289 ENSMUSG00000098536 Gm29430 ENSMUSG00000086946 Znrf2 Gm24230 Vmn1r20 Vopp1 Abcg2 Herc3 Gprin3 Gm43893
Mad2l1 Serbp1 Gm42889 ENSMUSG00000104819 Chmp3 ENSMUSG00000107406 Mrpl35 Ptcd3 Polr1a ENSMUSG00000108371 Atoh8 Vamp5 Vamp8 Gm20536 Gm44145 Loxl3 Tlx2 ENSMUSG00000079511 Ccdc142 Mogs Wbp1 Gm44287 Bola3 Nagk Dysf
ENSMUSG00000107926 Gm44011 ENSMUSG00000081669 Dusp11 4930553P18Rik Add2 Gm44941 ENSMUSG00000101655 Arhgap25 Gm44198 Aplf E230015B07Rik Cnbp ENSMUSG00000107798 Sec61a1 Gm44430 Mcm2 Tpra1 Txnrd3 Vmn1r40 Vmn1r41 Vmn1r-ps26 Vmn1r43 Vmn1r42 Vmn1r44
Vmn1r49 Klf15 Gm44105 ENSMUSG00000107397 Slc6a6 Gm45828 4930590J08Rik Prickle2 Gm43923 Slc25a26 Nup50l Gm44065 Prok2 Gm26748 ENSMUSG00000084319 Gm33201 Gm43953 Trnt1 Edem1 Gm22591 Setd5 Gt(ROSA)26Sor Brpf1 Gm43935 Emc3
Fancd2 Gm44199 Gm43964 Ghrl Gm44033 Sec13 ENSMUSG00000107704 Rpl32 Snora7a Rho ENSMUSG00000042087 Gm43863 ENSMUSG00000093105 Bms1 Gm16199 Wnk1 Ninj2 Ccdc77 Il17ra Bcl2l13 Bid Gm4651 Tuba8 Gm15856 Slc6a12
Mug5 Phc1 A2ml1-ps Clec4a4 Gm16567 Lpcat3 Grcc10 Rnu7 Atn1 Gm45234 Ltbr Ndufa9 ENSMUSG00000107060 ENSMUSG00000056771 Tead4 ENSMUSG00000030363 Clec2h Clec2i BC035044 Clec2f Gm44000 Cd69 Clec9a Clec1a Gm44243
Klrc1 Klra3 ENSMUSG00000107898 Gm6600 Gm43984 Gm44017 Cdkn1b Lockd Fam234b Eif4a3l1 Atf7ip Gm44140 Gm44401 Gm44069 Pyroxd1 Bcat1 Rassf8 Gm43909 Gm44086 Klhl42 Ccdc91 ENSMUSG00000072660 Gm25539 Dennd5b Mir295
Mir294 Mir291b Mir293 Myadm Ndufa3 ENSMUSG00000085039 Gm15494 Dnaaf3 Hspbp1 Zfp524 Fiz1 Gm44973 Zfp784 Gm45841 Gm36371 Zfp444 ENSMUSG00000109080 Zfp582 Gm44697 Zfp606 Mzf1 Kptn Meis3 Sae1 Prkd2
Dact3 9330104G04Rik Ptgir Gipr ENSMUSG00000108854 Zfp296 Apoc2 Tomm40 Nectin2 Gm16174 Rpl7a-ps8 V1rd19 Zfp235 ENSMUSG00000108360 Phldb3 Pafah1b3 Lipe Bckdha Exosc5 Hnrnpul1 Itpkc ENSMUSG00000084974 Shkbp1 Paf1 Med29
Samd4b Gmfg Fbxo27 2200002D01Rik Zfp940 Gm26554 Zfp568 Syne4 E130208F15Rik Sdhaf1 ENSMUSG00000109049 Igflr1 Rbm42 Dmkn Ffar2 Gramd1a Uba2 ENSMUSG00000086184 Cebpg ENSMUSG00000108333 Nudt19 ENSMUSG00000097509 ENSMUSG00000101153 AW146154 Gm20449
Nr1h2 Napsa Vrk3 Zfp473 Ptov1 ENSMUSG00000109198 Irf3 Prr12 Snord32a ENSMUSG00000065628 Snord35a Snord34 Mir5121 Trpm4 Ppfia3 Mtag2 Gm45619 Kdelr1 Nomo1 Gtf2h1 Hps5 Ldha Tsg101 Uevld Mir7056
Nav2 Gm45235 Tubgcp5 ENSMUSG00000096893 Gm44718 Gm32633 Tars3 Gm10974 Pgpep1l Fam169b Gm38584 Gm5335 Gm44734 Mrps11 Mrpl46 Aen Ticrr Gm45203 Sema4b Gm45206 Hddc3 Iqgap1 Zscan2 Il16 ENSMUSG00000085080
Mesd Gm49493 Gm22177 Gm20415 Gm6230 Gm44846 Ccdc83 Pcf11 Ddias Prcp Usp35 Kctd21 Clns1a Rsf1os2 Gm44590 Lrrc32 ENSMUSG00000109149 Gm45187 Gm18943 Klhl35 ENSMUSG00000053360 Xrra1 Spcs2 ENSMUSG00000109002 Rnf169
Lipt2 Pgm2l1 Gm34821 Gm3200 Relt Fchsd2 Xntrpc Rnf121 Xndc1 Art5 Rrm1 Trim21 Trim68 Or51b6 Trim34a Or52u1 Or52ac1 Smpd1 Rrp8 Taf10 ENSMUSG00000086414 Ppfibp2 Nlrp10 Rpl27a Akip1
Tmem9b 4930431P19Rik Zfp143 ENSMUSG00000073867 Gm45819 Wee1 Swap70 ENSMUSG00000109749 Rnf141 Mical2 4930543E12Rik Pde3b ENSMUSG00000108359 Nucb2 Rps15a Smg1 4930583K01Rik Knop1 Iqck Ldaf1 Mosmo ENSMUSG00000097343 Polr3e ENSMUSG00000053358 ENSMUSG00000053081
Usp31 Ubfd1 Ears2 ENSMUSG00000089631 Dctn5 Plk1 ENSMUSG00000086942 Gm44663 Gm4973 Il4ra Atxn2l Gm25579 Coro1a Spn ENSMUSG00000000486 Zfp553 Itgal Zfp747l1 Fbrs Srcap 1700008J07Rik Ctf1 Zfp646 Bckdk Kat8
Fus Zfp696 Rgs10 Nsmce4a Hmx3 Gm15718 Uros Bccip Nps Mir1962 Gm45668 Gm16201 Adam8 Mtg1 Or6f2 Ifitm1 ENSMUSG00000091083 Gatd1 Slc25a22 ENSMUSG00000109936 Krtap5-4 Ifitm10 Gm49369 Mrpl23 Tspan32os
Gm37235 Slc67a1 Phlda2 Tnfrsf26 E230032D23Rik Nadsyn1 ENSMUSG00000085745 Gm44930 ENSMUSG00000103394 Gm44929 Mrgprf Arhgef18 Stxbp2 Retn Mcemp1 ENSMUSG00000109258 4833411C07Rik ENSMUSG00000109291 ENSMUSG00000110245 4931415C17Rik Atp11a Cul4a Pcid2 Rasa3 Gm7669
Upf3a Coprs Defb52 Nek3 Ckap2 Slc25a15 1810012K16Rik Plekha2 ENSMUSG00000110148 Fgfr1 ENSMUSG00000110127 Ddhd2 Gm17484 Ash2l Hgsnat Gm31898 Zfp703 Erlin2 Ppp2cb ENSMUSG00000109869 Gm8291 Prag1 Gm38414 Mtmr7 Helt
Gm45245 Acsl1 Gm16675 Rwdd4a Fbxo8 Cep44 Hpf1 Cbr4 Klhl2 Tmem192 Gm45242 Gm19170 Ints10 Zfp866 Gm20422 Sugp1 Mau2 Crlf1 Lrrc25 Pik3r2 ENSMUSG00000100691 Mast3 Ccdc124 Slc5a5 Map1s
Babam1 Ushbp1 Mrpl34 Dda1 Gtpbp3 Bst2 Hsh2d Calr3 1700030K09Rik Slc35e1 ENSMUSG00000097000 Large1 Tom1 Gm45822 Tmem184c Lsm6 Zfp827 Mmaa ENSMUSG00000097174 Gm45538 Inpp4b ENSMUSG00000090732 Noazfp Or10k2 Dnajb1
Pkn1 Ddx39a Samd1 Il27ra Gm26887 Trmt1 Lyl1 Tnpo2 Vps35 Orc6 4921524J17Rik 1700051O22Rik Lonp2 ENSMUSG00000098534 Tent4b Gm6658 Gm45427 Mt4 Mt1 Psme3ip1 Rspry1 Arl2bp ENSMUSG00000110708 Ccl17 Adgrg3
Gm22148 ENSMUSG00000099465 Tradd Zdhhc1 Ctcf Gm5914 Pard6a Acd Enkd1 4933405L10Rik Pskh1 Slc7a6 Vps4a Gm16208 Cog8 Nip7 Nfat5 Gm45900 Wwp2 Psmd7 Gm22193 Pdpr Ctrb1 Mir7076 Tmem231
Kars1 Terf2ip Mon1b Syce1l Wwox ENSMUSG00000090217 Maf Cdyl2 Gm45721 Hsdl1 Crispld2 ENSMUSG00000088416 Irf8 Gm20406 Gm37497 Spg7 Chmp1a Spata33 4732419C18Rik Gm45866 Nup133 Gm45890 Ttc13 Sprtn Exoc8
4930567H12Rik ENSMUSG00000074026 Gm31718 Mir21c Gm10718 Gm17535 Gm48674 Mmp3 Mtmr2 ENSMUSG00000111097 ENSMUSG00000111540 Amotl1 Izumo1r Zfp846 Fbxl12 Ubl5 Gm50491 Icam5 Mir1900 Gm47079 Smarca4 Ccdc159 Tmem205 Ecsit 1810064F22Rik
Zbtb44 4930517E14Rik Ets1 Rpusd4 Sir2l1 Pate1 Stt3a Gm26787 Gm47633 Robo3 Or8c13 Or10g9b Gm48611 ENSMUSG00000111167 ENSMUSG00000096114 ENSMUSG00000110808 Gm47345 Hmbs ENSMUSG00000060380 Gm24166 Mpzl3 Gm48840 Gm47964 Gm47198 Pts
Gm47077 Alg9 Gm6980 Fdx1 Atm Slc35f2 Skic8 Gm7395 Nrg4 Peak1 ENSMUSG00000097111 Gm37842 Imp3 ENSMUSG00000074284 Sin3a Man2c1 Man2c1os Gm5121 Cox5a Scamp2 Edc3 Cyp11a1 4930461G14Rik Cd276 Adpgk
Parp6 Gm20275 Gm49334 Larp6 Tle3 ENSMUSG00000074256 Glce Mir5133 Gm47262 Pias1 Rpl4 Zwilch Hacd3 Clpx Gm16073 Trip4 Ice2 Gm4978 Mir3109 Gtf2a2 Gm47233 ENSMUSG00000087744 ENSMUSG00000096160 Myzap Cgnl1
Gm37660 Gm37663 ENSMUSG00000061390 Zfp280d Gm27253 ENSMUSG00000099310 Nedd4 Gm44503 Dnaaf4 Leo1 Tmod3 Gm47789 Gm34829 Cilk1 Gsta4 Gsta13 Gm46138 Htr1b Hmgn3 Gm29054 Gm28552 Tent5a Ube3d Rwdd2a Pgm3
ENSMUSG00000111874 Gm47620 Snx14 ENSMUSG00000094263 Zfp949 Gm26461 Tmed3 4930524O08Rik Dipk2a Gm16262 Gm47168 Gm16127 Pls1 Gm50488 Rnf7 ENSMUSG00000101615 Zbtb38 Pxylp1 Slc25a36 Rbp1 Faim Gm28087 Armc8 Nck1 Gm28586
Slc35g2 Stag1 Cep63 Anapc13 Gm47427 Atp2c1 Wdr82 Manf ENSMUSG00000090207 6430571L13Rik Rbm6 Gm20661 4921523L03Rik Ip6k1 4930535L15Rik Gmppb Usp4 Qrich1 Ndufaf3 ENSMUSG00000092915 ENSMUSG00000103103 Mir191 P4htm Prkar2a Gm4644
Gm42432 Smarcc1 Prss43 Prss46 Cripto Ccrl2 ENSMUSG00000089718 Clasp2 Bcl2a1c Cmtm8 Osbpl10 Gm31410 Eomes Exog 4930516B21Rik Gm47043 Gm24044 5830454E08Rik ENSMUSG00000110730 Trak1 ENSMUSG00000111605 Gm35454 Gm47137 Zfp445 Gm47159
Tmem158 Sacm1l Fyco1 Ccr2 Mir1198 Hdac6 Suv39h1 Ebp Dynlt3 Otc Med14 Gm14634 AA414768 Kdm6a Syn1 Gm5124 Steep1 Xiap Sash3 ENSMUSG00000086704 Hprt1 Mospd1 ENSMUSG00000058932 Ints6l Mmgt1
ENSMUSG00000085808 Cd40lg ENSMUSG00000089177 ENSMUSG00000085284 Vma21 Zfp275 Arhgap4 Renbp Flna Gdi1 Fam50a Fam3a Pola1 Pfn5 Yipf6 Efnb1 Pdzd11 Kif4 Rps4x ENSMUSG00000098262 Gm14860 Zcchc13 Abcb7 Uprt Gm22090
Sh3bgrl Chm Gm14985 ENSMUSG00000084875 Timm8a1 Armcx4 B230119M05Rik Armcx1 Armcx3 Nxf7 Gprasp1 Armcx5 Tceal8 Tceal9 Fam199x Rnf128 Prps1 Il13ra2 Fgd1 Tsr2 ENSMUSG00000082423 Phf8 ENSMUSG00000083379 Ribc1 Smc1a
Iqsec2 Kdm5c Nbdy ENSMUSG00000109128 Acot9 ENSMUSG00000081222 Rps6ka3 Rs1 Cdkl5 Siah1b Cltrn Vegfd Rab9 Tceanc Tlr8
